pervasive developmental disorder
Drosophila melanogaster, Alliance of Genome Resources disease annotations

A developmental disorder of mental health that refers to a group of five disorders characterized by impairments in socialization and communication, as well as restricted interests and repetitive behaviors.

Identifier: DOID:0060040
Synonyms: pervasive child development disorders; pervasive development disorder; pervasive development disorders
Parent terms: is a developmental disorder of mental health; is a Neurodevelopmental Disorders
Child terms with annotated genes: autism spectrum disorder (173); congenital variant of Rett syndrome (1); Rett syndrome (1)
Evidence codes: IEA electronic annotation

Associated genes (1):
- Dop1R1 (Dopamine 1-like receptor 1): marker via orthology, IEA based on DRD5 (Hsa)

Further genes annotated to more specific terms (174):
5-HT2B, Abca3, Adsl, Ald1, Aldh, alpha-Spec, Ank, Ank2, AP-2alpha, AP-2sigma, aralar1, arm, ash1, Asph, AstC-R2, Atx2, ball, bchs, Bhmt, Ca-alpha1D, Cadps, CaMKII, Capr, CASK, Cbp53E,
CdGAPr, CenG1A, CG10339, CG10465, CG10621, CG10793, CG17841, CG31495, CG43658, CG5098, CG8665, CG8916, Chd1, comt, coro, Cph, CrebB, Cul3, Cyfip, Dab, DAT, DENR, dlg1, Doc3, Dscam1,
egg, eIF4B, eIF4E1, eIF4E3, eIF4E4, eIF4E5, eIF4E6, eIF4E7, Elp2, en, Epac, esn, Fas3, Fmr1, FoxP, Frmd5, Gad1, gb, gig, Glo1, Grd, hh, Hmt4-20, Hr96, Hsp60A,
Hsp60B, Hsp60C, Hsp60D, if, inv, IRSp53, Itpr, Jarid2, JhI-21, KCNQ, Kdm2, Kdm4A, Kdm4B, Kdm5, kis, Klp68D, l(2)05287, lab, LanB2, Lcch3, LpR1, LpR2, mal, Mef2, mEFTu1,
mnb, mnd, mt:ND6, Naa15-16, nAChRalpha3, nej, Nf1, Nhe3, Nlg1, Nlg2, Nlg3, Nlg4, Nmdar1, Nrg, Nrx-1, Nrx-IV, org-1, osa, p120ctn, Pa1, Pak, para, pasha, Pdk1, Pif1A,
Pis, pk, POSH, Pp4-19C, Prosap, ps, Pten, Ptr, Ras85D, Rdl, rg, Rim, rl, rols, row, Rph, RpL10, Rpp25, sba, Scamp, Septin4, SerT, sff, sfl, Shal,
shi, shps, slp2, Srp54, Ssdp, stmA, Syb, Syn, Tao, Thor, tio, Tmlh, toy, Trhn, Trpgamma, Tsc1, tsh, tsr, ttv, Ube3a, Unr, Usp30, vlc, Ypel
